# protein localization to cleavage furrow

Organism: Homo sapiens
Source: Gene Ontology annotations
Aspect: biological process
Evidence codes: IDA direct assay; IMP mutant phenotype

A process in which a protein is transported to, or maintained in, a location within a cleavage furrow.

Genes annotated directly (2):
- ARF6 (ARF GTPase 6): involved in, IMP PMID:16148947
- RAB11FIP3 (RAB11 family interacting protein 3): involved in, IDA PMID:17628206

Identifier: GO:1905345
Synonyms: protein localisation in cleavage furrow; protein localisation to cleavage furrow; protein localization in cleavage furrow
Parent terms: is a protein localization to membrane; is a protein localization to cell division site; is a protein localization to cell periphery
